Organism: Homo sapiens
Source: Rat Genome Database disease ontology annotations
Evidence codes: EXP inferred from experiment; IAGP association of genotype and phenotype; IDA direct assay; IEP expression pattern; ISO sequence orthology; ISS sequence or structural similarity

Genes annotated directly (6):
- COASY (Coenzyme A synthase): susceptibility, IAGP PMID:11153910
- GNS (glucosamine (N-acetyl)-6-sulfatase): EXP from CTD PMID:3391615; IAGP from ClinVar; IAGP from ClinVar PMID:12573255; 7 more
- HGSNAT (heparan-alpha-glucosaminide N-acetyltransferase): EXP from CTD; IAGP from ClinVar; IAGP from ClinVar PMID:16199547; 3 more
- IDS (iduronate 2-sulfatase): IAGP from ClinVar PMID:25741868
- NAGLU (N-acetyl-alpha-glucosaminidase): EXP from CTD; IAGP from ClinVar PMID:10094189; IAGP from ClinVar PMID:11286389; 9 more
- SGSH (N-sulfoglucosamine sulfohydrolase): EXP from CTD; IAGP PMID:15902564; IAGP from ClinVar PMID:21204211; 4 more

Further genes annotated to more specific terms (2):
MOK, PAK3

Disease: mucopolysaccharidosis III
A mucopolysaccharidosis characterized by a deficiency of the lysosomal enzyme resulting in incomplete breakdown of the heparan sulfate sugar chain.
Identifier: DOID:12801
Synonyms: acetyl CoA:alpha glucosaminide N-acetyltransferase deficiency; heparan sulfate sulfatase deficiency; Mucopolysaccharidosis 3; mucopolysaccharidosis, MPS-III; N-acetyl-alpha-D-glucosaminidase deficiencies; N Acetyl alpha D Glucosaminidase Deficiency
Parent terms: is a mucopolysaccharidosis
Child terms with annotated genes: mucopolysaccharidosis type IIIC (1); mucopolysaccharidosis type IIIB (2); mucopolysaccharidosis type IIIA (2); mucopolysaccharidosis type IIID (2)
